# mmu-miR-344f-3p

Organism: Mus musculus
Source: Enrichr library miRTarBase 2017
Set type: experimentally supported targets of a microRNA
Resource: http://mirtarbase.mbc.nctu.edu.tw/

Genes (13):
Cog3, Fsd1l, Mcl1, Moap1, Myo1c, Pik3r3, Ptp4a2, Serpinf2, Sms, Snrpb2, Tcf3, ZNF442, ZNF878
